Organism: Homo sapiens
Source: ChEA3 tissue library, colon
Content: genes co-expressed with the factor in samples of this tissue

Co-expressed genes (300):
HERC4, CEP43, ZNF546, C9orf85, ZNF44, ZNF844, ABHD18, ZNF224, FBXL20, SCAND2P, DNAH7, SCYL3, CATSPER2, PXMP4, CNNM2, ZNF43, MOBP, CARF, ZNF430, PDE6A, ZNF431, GTF2IRD2, NUBPL, ZFP14, PPM1K,
LRRC74B, DMAC2L, HYPK, ABCA13, ZNF26, KLF8, ZNF268, CFLAR, CACNA1A, SHOX, ZNF675, MAS1, ZNF674, ZNF333, CA5B, ZNF814, SCN11A, ZNF429, TRMT9B, ZNF788P, LRIG2, PLEKHA5, ZNF774, NMNAT1, FOXP1,
ZNF280D, TSLIG3C, DAPK2, CNR2, RRN3P3, RNF125, SPECC1, C3orf62, CFAP251, WTIP, ZNF426, DZANK1, ZFR2, GPR82, ZNF527, RILPL1, NFX1, MCF2L2, PGBD4, ZNF506, RFTN2, HTN3, HYCC2, MLANA, LGI1,
MPV17L, SSTR2, PLD5, NRDE2, SZT2, ZNF101, TOGARAM2, RP11-226E21.4, FAM228B, TCF23, LRCH3, ZNF493, KIN, ZNF562, ZNF708, SLC4A5, C2orf92, ZNF891, ACKR2, CORIN, NANOG, NKAP, SRGAP1, CATSPERG, L3MBTL1,
TRPV1, RPS6KA5, RBM22P2, CCDC144A, SLC30A4, ASB3, MTO1, WHAMM, ZNF726, CLN5, ACOT11, ATP1A4, ZSCAN30, MDM4, NWD1, P2RX5-TAX1BP3, KLRD1, SLFN12L, KIR3DX1, HNRNPA1P54, KCNB1, LRRC69, ZNF677, SAG, ETFBKMT,
ZNF440, YWHAQP5, SLC25A45, PDE11A, CRPPA, CCDC30, MORN3, ZNF419, PINLYP, ATAD3C, USP8, KIF6, ZNF445, HINFP, CNKSR3, MSS51, FRK, NABP1, ZNF829, ZNF157, C2orf81, CCDC125, TMEM266, SULT1B1, CCL16,
PKD1L2, ZNF611, PDZD9, CCDC144CP, ZNF8, ZNF383, ADCY10, ZNF136, ZKSCAN3, RP5-1198O20.5, ZNF791, ZNF225, HEPACAM, CSPG4P12, LDHAL6A, TTC39B, ZNF169, ATP6V0A2, CYP1A2, RSPH3, SPATA17, KLHL33, POU5F2, ZDHHC15, SLC1A6,
ZNF793, SLC35E3, CTD-2521M24.4, DOC2A, HELB, CCDC122, GABPB2, SLC26A8, HCN1, TCTN1, OLA1P3, CYB5R5, ZNF382, COL28A1, CYP4F8, PCDHA4, FAM221A, CEP63, ZNF765, ODAPH, RP11-307A17.2, ZNF554, RNF168, KYNU, ZNF234,
ARSG, CHRNA7, SCRG1, SCIN, ZNF826P, ZNF549, CDH18, GVQW1, ZNF70, LCLAT1, EYS, SMAD2, ZNF713, CBFA2T2, ZNF347, HTN1, PGBD2, INTU, NPFFR1, CCDC144BP, LRRC36, PLEKHD1, ZNF681, DNAH2, WBP2NL,
TMEM212, CRX, ASPA, DENND2C, TSPAN10, CHRM5, GRIK2, SLC5A5, RP11-24B13.2, ZNF490, PRRG4, CPAMD8, SLC25A16, AC083899.1, AC009060.1, CYSLTR1, AS3MT, RP11-390M11.1, NIFKP4, RP11-597G23.1, ZFP82, TRAPPC12, AKR1B15, CFAP107, SLC15A2,
GLB1L3, AP006285.1, AP006285.2, TERB1, PCDHA9, SLITRK5, OPRD1, EFCAB5, AC073333.1, AL023806.1, ADAMTSL3, ME2, PDE4DIP, FBXW10, YIPF4, ATXN3, TLCD2, ZBTB8B, ZNF100, DMC1, SLC36A2, RILPL2, CTC-281F24.3, LLNLF-187D8.1, RP11-38O23.4,
TMEM116, C5AR2, RIC3, ELMOD3, ZNF763, NEK5, AP000347.2, ST8SIA5, FRRS1L, TCAF2, MYLK3, LDHAL6CP, BTBD7P1, RSKR, KRTAP9-6, ADAM32, WDPCP, LINC02898, UNC80, SNX15, C2CD3, MAGI2, ZNF83, TRIM73, ABCA9

Transcription factor: ZNF439 (zinc finger protein 439)
